GO term: Sin3-type complex
Species: Rattus norvegicus
Database: Gene Ontology annotations
Description: Any of a number of evolutionarily conserved histone deacetylase complexes (HDACs) containing a core consisting of a paired amphipathic helix motif protein (e.g. Sin3p in S. cerevisiae, Pst1 in S. pombe or Sin3A in mammals) at least one class I histone deacetylase (e.g. Rpd3p in S. cerevisiae, Clr6 in S. pombe, or HDAC1 and HDAC2 in mammals), and at least one WD40 repeat protein (e.g. Ume1p in S. cerevisiae, Prw1 in S. pombe, or RbAp46 and RbAp48 in mammals). These complexes also contain a variable number of other proteins that direct histone binding, DNA binding, or add other functionality to the complex.
Identifier: GO:0070822
Parent terms: is a histone deacetylase complex; part of nuclear chromosome; part of chromatin
Aspect: cellular component
Evidence codes: IBA biological aspect of ancestor; IEA electronic annotation; ISO sequence orthology; ISS sequence or structural similarity

Genes annotated directly (6):
- Morf4l1 (mortality factor 4 like 1): part of, ISS; ISO
- Phf12 (PHD finger protein 12): part of, IBA; IEA; ISO
- Sin3b (SIN3 transcription regulator family member B): part of, IBA
- Sinhcaf (SIN3-HDAC complex associated factor): part of, IBA; ISO
- Sin3a (SIN3 transcription regulator family member A): part of, IBA; IEA; ISO
- Brms1 (BRMS1, transcriptional repressor and anoikis regulator): part of, IBA

Genes annotated directly: part of, ISO (5):
- Hdac2 (histone deacetylase 2)
- Csnk2a1 (casein kinase 2 alpha 1)
- Ing2 (inhibitor of growth family, member 2)
- Hdac1 (histone deacetylase 1)
- Suds3 (SIN3A corepressor complex component SDS3)
